Organism: Rattus norvegicus
Source: miRDB v6.0
Method: targets predicted by MirTarget, scored from 50 to 100; a score above 80 is most likely real

Predicted targets, score 80 to 90 (9):
- Ybx1 (Y box binding protein 1)
- Zbtb26 (zinc finger and BTB domain containing 26)
- Tsc22d2 (TSC22 domain family, member 2)
- Nrarp (Notch-regulated ankyrin repeat protein)
- Ube2e3 (ubiquitin-conjugating enzyme E2E 3)
- Smtnl2 (smoothelin-like 2)
- Tnrc6b (trinucleotide repeat containing adaptor 6B)
- Yrdc (yrdC N(6)-threonylcarbamoyltransferase domain containing)
- Abcc3 (ATP binding cassette subfamily C member 3)

Predicted targets, score 90 to 100 (9):
- Cald1 (caldesmon 1)
- Ciz1 (CDKN1A interacting zinc finger protein 1)
- Eif4g2 (eukaryotic translation initiation factor 4, gamma 2)
- Hspa5 (heat shock protein family A (Hsp70) member 5)
- Lingo2 (leucine rich repeat and Ig domain containing 2)
- Ndufaf1 (NADH:ubiquinone oxidoreductase complex assembly factor 1)
- Pde2a (phosphodiesterase 2A)
- Rab30 (RAB30, member RAS oncogene family)
- Selp (selectin P)

microRNA: rno-miR-379-5p
